Organism: Homo sapiens
Source: miEAA, NPInter precursor

microRNAs (1):
- hsa-mir-24-1

microRNA set: RP1-85F18.6
